GO term: positive regulation of T-helper 2 cell differentiation
Species: Sus scrofa
Database: Gene Ontology annotations
Description: Any process that activates or increases the frequency, rate or extent of T-helper 2 cell differentiation.
Identifier: GO:0045630
Synonyms: up regulation of T-helper 2 cell differentiation; up-regulation of T-helper 2 cell differentiation; upregulation of T-helper 2 cell differentiation
Parent terms: is a positive regulation of immune effector process; is a positive regulation of type 2 immune response; is a positive regulation of T-helper cell differentiation; is a regulation of T-helper 2 cell differentiation
Regulates: positively regulates T-helper 2 cell differentiation
Aspect: biological process
Evidence codes: IEA electronic annotation

Genes annotated directly (2):
- IL18 (interleukin 18): involved in, IEA
- RARA (retinoic acid receptor alpha): involved in, IEA
